Organism: Homo sapiens
Source: DisGeNET, all sources
Class: Congenital Abnormality

Score 0.3 or more (12):
- CFL1 (cofilin 1)
- CHKA (choline kinase alpha)
- FGFR2 (fibroblast growth factor receptor 2)
- MTHFR (methylenetetrahydrofolate reductase)
- PAX3 (paired box 3)
- PCMT1 (protein-L-isoaspartate (D-aspartate) O-methyltransferase)
- PCYT1A (phosphate cytidylyltransferase 1A, choline)
- PDGFRA (platelet derived growth factor receptor alpha)
- PON1 (paraoxonase 1)
- CCL2 (C-C motif chemokine ligand 2)
- TXN2 (thioredoxin 2)
- VANGL2 (VANGL planar cell polarity protein 2)

Score below 0.1, mostly text-mined (3):
- IL10 (interleukin 10)
- TGIF1 (TGFB induced factor homeobox 1)
- ZIC2 (Zic family zinc finger 2)

Disease: Rachischisis
UMLS: C0266508
